Organism: Mus musculus (genes given as human orthologs)
Source: Harmonizome dataset MPO Gene-Phenotype Associations
Set type: phenotype
Association: gene-phenotype associations from phenotyping studies of knockout mice
Measurement: association by various assays depending on phenotype

Genes (14):
IL17RA IL2 CD5 ENTPD7 IER3 ACKR4 NFIL3 UNC93B1 ARID5A VTCN1 ADCYAP1 BATF CD274 ZC3H12D

Set: abnormal t-helper 17 cell number
deviation from the normal count of CD4-positive, alpha-beta T cells with the phenotype RORgamma-t-positive that produces IL-17 (Mammalian Phenotype Ontology, MP_0010218)
Link: http://www.informatics.jax.org/searches/Phat.cgi?id=MP:0010218
